Organism: Candida parapsilosis CDC317
Source: Gene Ontology annotations
Aspect: biological process
Evidence codes: IEA electronic annotation

Genes annotated directly: acts upstream of or within, IEA (4):
ARG5,6, ECM42, ARG3, ARG8

GO term: L-arginine biosynthetic process
The chemical reactions and pathways resulting in the formation of arginine, 2-amino-5-(carbamimidamido)pentanoic acid.
Identifier: GO:0006526
Synonyms: arginine anabolism; arginine biosynthesis; arginine formation; arginine synthesis
Parent terms: is a arginine metabolic process; is a glutamate family amino acid biosynthetic process
